# Heart Defects, Congenital

Organism: Homo sapiens
Source: Harmonizome dataset HuGE Navigator Gene-Phenotype Associations
Set type: phenotype
Association: gene-phenotype associations by automated GWAS curation
Measurement: genetic association by text-mining

Genes (195):
ABCB1, ACE, ACP6, ACVRL1, ADAM18, ADD1, AGT, AGTR1, AHCYL2, ALDH1A2, ALDH2, ANK2, APOE, ARHGDIG, ATRX, AXIN1, BAG6, BCL9, BCOR, BHMT, BHMT2, BMPR1A, BMPR2, BRAF, CAPN10,
CAT, CBS, CCL2, CD44, CFC1, CHD1L, CHD7, CITED2, CMA1, CPS1, CRELD1, CRKL, CSF1R, CTHRC1, CYFIP1, CYP11B2, CYP2C9, DHFR, DNMT3L, DUSP1, ELN, ELP1, ENG, ENOSF1, EPPK1,
ERBB3, ERBB4, ETS1, F13A1, F2, F5, F7, FBLN1, FGA, FGF23, FKBP6, FLNA, FMO5, FOLH1, FOLR1, FOLR2, FOXP1, GATA4, GATA5, GATA6, GCLC, GDF1, GJA1, GJA5, GPC3,
GPR35, GPX6, GSTA1, GSTM1, GSTM3, GSTO1, GSTP1, GSTT1, GTF2IRD1, HAND1, HAND2, HHEX, HOXC4, HOXC5, HOXC9, HOXD13, HRAS, IRX4, ISL1, ITGB3, JAG1, JUN, JUP, KCNH2, KCNQ1,
KCNQ1OT1, KRAS, LEF1, MAML3, MAP2K1, MAP2K2, MAT2A, MBL2, MED15, MED9, MESP1, MFAP4, MGMT, MID1, MIR146A, MIR149, MIR196A2, MIR218-2, MIR499A, MSX1, MTHFD1, MTHFD2, MTHFR, MTHFS, MTR,
MTRR, MYH6, MYLK, NAT1, NFATC1, NFE2L2, NFKB1, NKX2-5, NNMT, NODAL, NOS3, NPHP4, NPPA, NR2F2, NRG1, NRP1, NTRK3, PARP10, PBX3, PCSK5, PDIA2, PITX2, PLEC, PLXNA1, PRKAB2,
PRRC2A, PTPN11, RAF1, REXO4, RFC1, RIPK4, RUNX1, SCN5A, SCNN1A, SERPINE1, SERTAD1, SHMT1, SLC19A1, SMAD7, SMC1A, SNAI2, SOD2, SOS1, SPATA17, STX18, TBX1, TBX15, TBX20, TBX5, TCN2,
TERC, TFAP2B, TGFB1, TGFB2, TGFBR1, TGFBR2, TLL1, TMEM121, TNF, TNFRSF1A, TOP2A, TRDMT1, TYMS, VEGFA, VKORC1, ZBTB16, ZBTB21, ZEB2, ZFHX4, ZIC3
